Pathway: Interleukin-37 signaling
Species: Rattus norvegicus
Database: Reactome, Enrichment Map gene sets
Identifier: R-RNO-9008059.1
Note: members projected from human orthologs

Genes (2):
Tbk1, Stat3
